GPR150 (Homo sapiens): relations recorded in curated interaction databases

GPR150 interacts with ABHD17B (BioGRID) [PMID 33961781]; C10orf90 (BioGRID) [PMID 33961781]; FANCL (BioGRID) [PMID 33961781]; INTS1 (BioGRID) [PMID 33961781]; INTS2 (BioGRID) [PMID 33961781]; KLHL15 (BioGRID) [PMID 33961781]; PDXDC1 (BioGRID) [PMID 33961781]; PIK3CA (BioGRID) [PMID 33961781]; PPTC7 (BioGRID) [PMID 33961781].